Organism: Homo sapiens
Source: Probes & Drugs

Targets (8):
- AR (androgen receptor): biochemical pActivity 8.07
- ESR1 (estrogen receptor 1): biochemical pActivity 7.94
- ESR2 (estrogen receptor 2): biochemical pActivity 7.0
- NR3C1 (nuclear receptor subfamily 3 group C member 1): biochemical pActivity 8.46
- NR3C2 (nuclear receptor subfamily 3 group C member 2): biochemical pActivity 6.36
- PGR (progesterone receptor): biochemical pActivity 8.78
- THRA (thyroid hormone receptor alpha): biochemical pActivity 6.17
- THRB (thyroid hormone receptor beta): biochemical pActivity 5.82

Compound: PD086140
